Disease: heroin dependence
Species: Saccharomyces cerevisiae S288C
Database: Alliance of Genome Resources disease annotations
Description: An opiate dependence that involves the continued use of heroin despite problems related to use of the substance.
Identifier: DOID:9976
Synonyms: heroin abuse; heroin addiction
Parent terms: is a opiate dependence
Evidence codes: IEA electronic annotation

Associated genes (10):
- ALD4 (aldehyde dehydrogenase (NADP(+)) ALD4): implicated via orthology, IEA based on ALDH2 (Hsa)
- UGA1 (4-aminobutyrate transaminase): implicated via orthology, IEA based on Abat (Rno)
- PMC1 (calcium-transporting ATPase PMC1): marker via orthology, IEA based on Atp2b1 (Rno)
- APM4 (Apm4p): marker via orthology, IEA based on Ap2m1 (Rno)
- STE6 (ATP-binding cassette a-factor transporter STE6): implicated via orthology, IEA based on ABCB1 (Hsa)
- ALD3 (aldehyde dehydrogenase (NAD(+)) ALD3): implicated via orthology, IEA based on ALDH2 (Hsa)
- SCH9 (serine/threonine protein kinase SCH9): implicated via orthology, IEA based on Akt1 (Rno)
- ALD5 (aldehyde dehydrogenase (NAD(P)(+)) ALD5): implicated via orthology, IEA based on ALDH2 (Hsa)
- ALD6 (aldehyde dehydrogenase (NADP(+)) ALD6): implicated via orthology, IEA based on ALDH2 (Hsa)
- ALD2 (aldehyde dehydrogenase (NAD(+)) ALD2): implicated via orthology, IEA based on ALDH2 (Hsa)
